# ELK1 (ETS transcription factor ELK1) (part 2 of 2)

Organism: Homo sapiens
Source: GTRD 20.06
Method: at least one ChIP-seq meta-cluster of the factor in the promoter, -1000 to +100 bp from the transcription start site

Bound genes, continued:
CEP20, SLC7A6, ZNF689, EPHB6, ANAPC11, ENSG00000273025, TMEM14B-DT, HIRA, RAD23A, FRG1BP, MBOAT7, SLC43A1, HTD2, ENSG00000260479, KRABD2, ZBTB48, LDAH, ARFIP1, DROSHA, CHMP7, CPEB3, STK35, NDUFA13, BMP2K, ENSG00000269054,
TCEANC2, ENO3, CLPTM1L, CCNH, SRCIN1, STOM, ENSG00000064489, NEUROD4, ENSG00000258101, RPL11, BPGM, FBXO36, ENSG00000255254, C19orf47, SEPTIN7P9, TMUB1, KDM3A, AC090844.2, NFE2, METTL3, MIEF1, FOSB, RAD17, UBE2E2, DAZAP2,
DPH3, TCF7, C19orf25, CA13, EIF2AK3, TEPSIN, SLC30A9, ACTB, EXD2, ATP6V1H, SRFBP1, NPC1, POFUT2, PTGES3L, MAP3K14, KHDRBS1, LEMD2, ENSG00000267852, INTS3, SLC6A4, BORCS8, ZNF160, COLGALT1, CPB2-AS1, ENSG00000264845,
ZNF672, MIB2, CSTF2, IQANK1, RARS2, TBC1D2, SSBP4, MPV17L2, AREL1, WNK1, MTMR14, LOC105375743, LRRC14, MIR4435-2HG, KTI12, ZNF519, IFT22, COX17, MTMR2, AP000769.2, MRPS31, BDNF, POLL, ENSG00000259269, POLR1B,
ETF1, ENSG00000227938, ZBED8L, ZNF182, AC133552.5, AK3, C6orf89, MAK16, REST, RTF2, PIERCE2, SSBP1, DDX46, THRAP3, LOC124904917, SNORD118, SRRM3, CBLL1-AS1, ZNF277, TERF2, MCTS1, ZNF550, ZNF2, ADAP1, NDUFS7,
MT-TE, C2CD3, MCAT, LINC03099, MIR378A, SF3B6, FYRD1, PITPNA-AS1, VCPIP1, CLK2, LINC01194, ANKRD49, MTIF3, RSRP1, UVRAG, MRPL53, ASXL2, SLC4A1AP, TEX9, ZWILCH, TPT1, ENSG00000256861, PAFAH1B2, ANO7, AL020996.1,
SLC35B4, RCC1L, TIPARP, AC007250.1, LYSET, ABCB9, YIPF4, SCARNA16, SNORD12C, ISY1-RAB43, CCDC134, C8orf44, TMEM101, ENSG00000249307, NAA40, SRRM2-AS1, ATP5MK, NEURL2, CCDC163, ENSG00000272741, CUL7, ARPC5L, ZSCAN16-AS1, STX12, ABHD17A,
ENSG00000228274, EOLA1, NAXE, TP53TG5, RAB27A, GUSBP1, PKIB, CHD9, RN7SKP168, AC008686.1, USP3, WHR1, INVS, ATR, RABGAP1L-DT, SLC27A5, ST3GAL1, BTK, HIST2H2AA3, TAF11, ENSG00000236352, RBKS, GON7, CCDC25, CACTIN,
AC027644.3, PCED1A, ERP44, AKIRIN1, CDK5RAP2, TOX4, DENND1A, NUDCD1, SUGCT, ALKBH5, PCNP, ZNF547, ENDOV, ZNF3, ISG20L2, NAA10, DERL2, DNAJA1, ZSWIM8, ZFYVE19, PKD1, RAD51C, PPIH, IRF3, PRDX5,
AL513320.1, OTUB1, AHSA1, PSMD9, BBLN, LYPLA1, MRPL52, ALPK1, GCSAML, THOC5, ZFAND6, KCTD5, RAP2C-AS1, PTGS2, ALG14, CAPN13, ATP13A1, MT-ND4, MAP1LC3B2, AC242426.2, ATAD2, SERINC3, PGP, ETV3, GABARAPL2,
ATG101, ATM, MARK3, NCOA3, STX4, FOXRED1, ENSG00000163156, SEC22C, PCID2, TXNRD1, LAMTOR5-AS1, NXT2, DYNC2I2, IFRD2, MTERF1, ELFN1-AS1, LLPH, EHBP1L1, ARHGDIB, TSR1, ZNF407, SSR2, KIAA1671, AC110769.2, TSFM,
EPB41L5, ACP2, ENSG00000258038, CSPP1, MITD1, KIF11, ZNF35, AEN, APPL2, CERS5, KAT5, RNY3P11, UBE2V1P4, ZBTB35, COG8, AC011455.1, WDR87, FASN, TUBA3FP, ZNF696, WDR3, CTDSP1, MRPL34, SYT11, LSM4,
ATF4, VPS16, ATG16L1, ADCK5, CORO2B, TMX2, RPL37A, SLC39A13, RBM3, SF3B4, NMRAL1, ZNF684, RUVBL1, PER1, ARL5B, GPANK1, AC034102.6, NUFIP1, AXL, FNTA, PDS5B, ENSG00000240790, SNX30, UPF3A, SLX4,
TRMT6, SKP2, ENSG00000233058, RUNDC1, GFER, SMARCA4, SMTN, EMC1-AS1, BNIP3L, ATP6V0C, GMFB, SLMAP, ZNF236-DT, SDHAF1, ENSG00000223473, PCLAF, FSIP1, EIF3I, PROSER3, YTHDF2, MEAF6, MIR3180-5, RN7SL832P, TMEM259, PATL1-DT,
B4GAT1-DT, AC092807.3, METTL6, NUF2, SUPT5H, HTR5A, ARHGEF7, PDE4A, N4BP2L2, RPS16, PTTG1IP, SRBD1, ZNF485, DCPH1, ENSG00000283563, PIGG, PATL1, LAMTOR5, SKA2, GPR107, MIMS1, NCKAP5L, DLX4, ATP6V1G2, MS4A4E,
MCTS2, CIAO2B, TTC1, FASTKD4, REXO4, FTSJ1, MRPL51, ELAC2, ENSG00000258658, TRIM69, SLC25A45, INO80B, LOC105370532, NDUFB3, SLC60A2, GZF1, ENSG00000253603, ENSG00000232065, MACC1, TECPR1, XPOT, ELOC, DNAJC18, TANC1, SYT5,
ZNF251, TMEM69, RALGDS, ENSG00000277108, PLK4, TOP1MT, MRPL41, SCMH1, ZNF646, KDM7A, COPS8, HERPUD2, MIR4766, SLC25A11, NDUFC2, TCTN3, MFN2, DNAJB9, USP30, AKAP17A, PRCP, TUSC3, PANK3, ENSG00000258633, RAB3GAP2,
EFHB, NUDT5, MIR3613, ZNF561-AS1, ENSG00000151327, ZNF324, C4orf33, TMEM209, MED20, LOC107984948, CDH13-AS2, KNSTRN, UTP4, CACYBP, IRF2BP1, ENSG00000260219, USP11, ACBD5, KBTBD6-DT, DAPK3, PGAP2, SNORD84, ATP5F1D, CCAR2, ENSG00000272994,
LINC02577, EXOSC5, LEMD3, SNX3, ZNF324B, TUBB4B, NUP107, COPS4, LRRC61, NOP58, BRD9, LNPEP, MRM2, GLT8D1, ENSG00000224467, APTX, ZBTB38, MARCHF6, ENSG00000255966, MRPL4, MOB4, ARPC1A, TUBGCP3, P2RX6, AL137856.1,
YAE1-DT, AL360012.1, GNB4, DDX5, SUPT7L, NECAB3, CCNB1, AC010319.3, TNIP2, CACNA2D2, ARK2N, SPRR2D, TMEM70, DNAAF8, THAP2, GFOD3P, ENSG00000283590, PRPF31, CCDC150, TMCC1-DT, TDP1, AP001432.1, MRPL20, KIF3B, TRIR,
NCBP1, EXTL2, MALAT1, USP16, PCM1, MICU2, COX14, CRK, ENSG00000245904, LINC01587, TGS1, RSPRY1, MGLL, AC128709.1, AURKA, RAB5A, CSNK1G3, PPIL2, EXO1, ABCB7, TRIM24, AC097358.2, TRAPPC10, USP36, UBQLN1,
MANBAL, ERI1, PES1, STUB1, ITFG2, RAB24, LOC101929566, DNAJC16, RPS21-DT, TOMM5, PPP2R5E, RAD50, GRM7, METTL25B, NECAP1, ACYP1, VTRNA1-2, CANT1, PRDM16, DDR1, EDC3, FLOT1, MMUT, TUSC2, PRPF6,
WASHC5, NUDT19P5, GSE1, AC004156.1, ARPC4, TNFRSF19, ARHGEF12, MCRS1, CSGALNACT1-AS1, ABI2, MYCBP2-AS1, ENSG00000171570, HS1BP3, EXOSC6, FOS, UQCRQ, CALU, BLOC1S5-TXNDC5, TRMT11, PIK3C2A, LOC105369728, GANC, LEPROTL1, CABLES2, KCTD16,
ALKBH4, MTHFD1, ENSG00000279257, MIR4734, HERC4, MGAT1, RNF224, NFATC2, SKIC8, RO60, RPS12, HELB, ENSG00000223745, ENSG00000259080, YAF2, PCYT1A, ENSG00000262660, ENSG00000259467, PSMB4, EFL1, ENSG00000230530, RAD51, FOXA1, INPP5K, ENSG00000188185,
LY6G5C, NPHP3, MARCHF6-DT, SIKE1, FANCI, PIK3CD, CCDC9, SRD5A1, FIRRM, PRSS12, CCDC40, UBXN4, TPK1, METTL9, ZNF773, VPS37C, METTL17, RCHY1, ENSG00000223653, SEC61A1, MCM3AP, ALKBH2, AFF4, UBXN10, SNORD48,
TPM4, BAG6, POLR2D, AL359710.1, ZNF548, ZNF830, NAT14, STK25, HEMK1, LOC105372480, KARS1, OSGEPL1-AS1, ZNF200, FAAH, UBE2E2-DT, DPM2, LOC105376944, FBXO38, MIR5087, HOMER2, POMGNT1, FBXL19, ZSCAN5A, LINC01778, CZIB-DT,
ENSG00000280326, RPS7, GRHL3, SAT1-DT, CFAP36, ANTKMT, PRDX3, ATOSA, RINL, LOC124904695, BRCC3, ENSG00000148362, KLHL32, SIRT1, VPS33B, ZNF562, RSU1, DDX19B, ANXA2R-AS1, CHMP6, ELK1, AC099811.5, MIR6781, SUB1, FDXR,
MSANTD2-AS1, THUMPD2, SNRPD1, PACSIN2, CDKAL1, HAUS6, ALKBH8, ACOT8, WDR59, GRHL1, ENSG00000188002, TMED7, DHX16, RHOF, TMEM128, LOC105372295, ZNF530, ENSG00000228201, ENSG00000233483, ARHGEF3, ICAM1, LARS1, ATP6V1G2-DDX39B, AP2B1, ADCK1,
ZNF487, JOSD1, ENSG00000260927, CORO1C, NDUFB6, MCRIP1, COPS5, ENSG00000261884, SNRPC, LRP2BP, MCM8, HNRNPUL2-BSCL2, IPO11, PEX12, GTF2H2C, ATP5ME, CYB561D2, RAB30-DT, SCRN3, RBMX2, ACAD10, ZNF202, SLC38A12, RRP1, STIL,
ZFYVE1, ENSG00000186448, TXN2, NMNAT1, ENSG00000283208, GDAP2, MIR212, MAN2C1, MIR3180-4, RAD51AP1, PCBP2, IKBIP, DDX19A, UROS, TBC1D17, APBB3, ERN1, LOC100507250, ENSG00000268400, AC092068.1, SUMO2, TRAPPC6B, PAIP2, ENSG00000271576, TFG,
ATAD1, HYPK, NDUFV2-AS1, ENSG00000271918, TMEM67, LAMTOR1, ALG10, RPS13, CCDC18, SDF2, PNN, UBA6, MDM4, PEX11A, AC135012.2, GEMIN6, UBE2N, SEC24A, MEIS1, TAF1D, SNORD101, PPIA, AC026191.1, ZNF581, ENSG00000279713,
LINC02901, RILP, ENPP3, FAM117A, USP38-DT, HPS5, USP6NL, AP003419.2, ACTMAP, AGL, ENSG00000261575, LIAT1, PTP4A2, PHAX, ENSG00000267179, PPP4R3B-DT, DDX42, BRAP, DIABLO, BLM, GFM1, CIRBP, ATPSCKMT, ST3GAL2, ENTPD1-AS1,
ADPRM, SDHB, TSLIG3B, CMPK2, DSCC1, SIRT3, UNK, AKR1A1, VPS8, CCT2, WDR37, CHCHD5, SUN2, STC2, EMC9, AP001412.1, ZBED5-AS1, DENR, SOS1, IFRD1, SAPCD2, PGAP3, TMEM129, BCAT2, RBM28,
KIAA0753, AL080276.2, AC090527.3, ARV1, PYROXD1, MROH8, MRPL20-AS1, ENSG00000259238, ZNF644, SHISA5, LIN37, GLUD1P2, PIP4P1, ENSG00000224032, AC008572.1, ENSG00000225506, AKT2, LINC03011, COQ9, MDH2, SCFD1, TM9SF3, WDR35, BUD31, PARP3,
ENSG00000245059, METTL15, FKBP2, SNHG32, PPP1R15A, CASKIN2, LSM14B, SNRPG, KAT6A, MED31, KMT5A, TIMM17A, RPS27L, RNH1, DHX36, ENSG00000278952, FADS2, AC009163.7, ENSG00000236216, ENSG00000231770, SNORD60, TMEM222, NPW, P2RX1, RPL18A,
CSNK1E, URM1, GAB2, RNU4-18P, LSG1, COQ4, AC012065.1, EIF4EBP2, WBP2, SNRPE, CAPRIN2, SIGMAR1, RPA3, AL161772.1, ATN1, CNN2, ITGB5, NOXO1, ZFP62, ICE2, SNRNP35, ANKZF1, CPTP, TAF12, UTP23,
SP4, ENSG00000176700, MAZ, SDAD1P1, PRAME, SNHG17, TMEM267, ENSG00000261092, UNC13D, COMMD5, SMIM14-DT, HMGCR, ITFG1, SLC35H1, CCNT1, IRF2BP2, ZNF692, LETMD1, MCUR1, PCTP, PIGW, RUNX1T1, RIC8B, EXOSC3, ZNF740,
INTS14, ENSG00000278144, ABCA5, GCSH, LCORL, FCHSD2, GNL2, EGR4, RPLP0P5, SCAMP3, SPACA6, TOPBP1, TTC13, SCARB2, TSC22D4, USP33, EIF1B, CAMKMT, TTC23, ESYT1, RING1, ZNF586, BAG3, MYO18B, ENSG00000269646,
AC104506.1, CEP44, ENSG00000270136, ENSG00000283108, DNAJC7, NUDC, RPL23, TOR1A, AURKB, TIMM13, CCDC28A-AS1, GMCL1, GPT2, TIPRL, ENSG00000279865, SIAH1, EIF4B, HNRNPLL, CLASRP, ZNF567, ACAA1, DIAPH3, VAMP3, LEO1, SEPTIN10,
SERPINB8, ENSG00000203441, RRN3, GNPAT, ZNF136, SASS6, AC142472.1, TARS1, HAX1, NNMT, DRAM2, TM4SF19-AS1, ENSG00000273596, QPCTL, PACS2, CDK5RAP1, COQ6, ZBTB17, HOXC11, SYNRG, POLR3B, PIGH, DZIP3, UBASH3A, POLI,
BBS10, MARCHF5, COPS3, CREBZF, HMGB1, MRPS18C, AC105137.2, SLC25A46, TBL1X, CWC22, ADAP2, UNC45A, ENSG00000272921, MAGEA1, ZNF596, LRRC51, ZNF790, CDK5, CNST, IMMT, LMAN2, LONP2, RECQL5, C9orf72, SNORD45C,
RAPH1, IKBKB-DT, GTPBP4, NAMPT-AS1, CPNE2, DALRD3, GSPT1, RPS27A, ZMAT3, THAP10, MTERF4, MAP4K1, ATG12, NUP153, SAP130, INTS5, CLEC16A, LIFR-AS1, ZNF184, ENSG00000230138, LAS1L, AL691403.2, STAT1, UFC1, TFRC,
NDUFA12, SMCR8, INO80B-WBP1, DCK, ZBTB11, LEKR1, LOC105371430, SDR39U1, RIN3, GGA1, ST7-OT4, CLSTN1, CLCN3, ALAD, TOMM20, CLN5, PRKAB1, MED6, DDX23, ENSG00000254699, NDUFAF7, ENSG00000226314, POLR2G, UBALD2, STK16,
UGGT1, RAB1B, NPRL2, DHX34, AC093152.1, FMC1, HIPK1, ENSG00000273257, PHF5A, ZNF134, ELF3, KDM5A, PEX2, SH2D3A, KRT10-AS1, IQCK, GPR137, RPS6, MYL9, SNORA57, LNCATV, SOCS7, CDK17, HIRIP3, SDHD,
ANKIB1, KIF23, RPS6KA3, YRDC, TMBIM1, MICOS10-DT, TPI1P2, TSSK6, IL18RAP, ENSG00000225975, AC090983.1, AVL9, SPOUT1, CPEB2, YIPF3, NME6, CNOT2, VPS72, SLC34A1, BCL2L1, AGBL5-AS1, LOC105371773, ENSG00000236153, TMX1, SRPRA,
AC005342.1, ENSG00000260342, CORO7, AL590385.1, NUP88, UFD1, AK2, PDCD7, GHITM, CD68, ZNF140, SYCE3, AC084018.1, MVB12A, ITGB3BP, CXCL16, EHHADH, ZNF268, POLA2, SLC25A6, SNAPC5, RPS3A, AGO3, TBP, UBL7-DT,
AC112907.1, TFAM, AC068473.5, ACSS2, PSMA3-AS1, MED23, LZIC, LINC00941, CENPO, SGTA, ENSG00000168852, PEMT, TNFRSF10B, ERVE-5, TPX2, ZSWIM3, CCDC102B, ANKRD42, ERVV-1, FBH1, DYNC1I2, ENSG00000258704, FAM234A, ZFP3-DT, SF3A1,
VARS1, ATG7, FBL, SUGT1P3, HAT1, TRMT1, NMRAL2P, KATNIP, ENSG00000246560, TRIM16L, FAM228B, DCAF11, CLDN7, ZFC3H1, DDX24, FPGT, NCSTN, IFNGR1, ZNF629, HERPUD2-AS1, SAR1A, EFCAB6, ASB1, EIF4ENIF1, GATAD2A,
TYW5, HOXA10, NOLC1, ERLIN1, FBXO28, DHX38, FBXO46, HEATR5B, SACM1L, SUMF2, PRANCR, CAP1, EEFSEC, MEF2C, ZNF316, SERINC2, DCAF16, RIC8A, TBL3, GSTO2, DHTKD1, SEC11C, NTPCR, WASHC2FP, MIR4727,
NKD2, MRPS31P5, RPSA, CCDC91, GAR1-DT, RPS25, MIDEAS, NUP58, WDR89, IFT88, CDKN2A, PPCDC, COA4, RIOK1, HUS1, RMND5B, SMIM7, ZKSCAN8, LINC02846, PRKAR1A, UBXN6, GTF3C4, MAF1, TUBGCP4, RPGR,
VPS11, ENSG00000273674, POP4, KRTCAP2, DDX59, CRAMP1, NUP50-DT, SARS2, UCK1, SLC7A7, NUCLEOLIN, SNX24, DAPK2, IK, RPS19, ENSG00000253258, WDR36, F8, CSNK1G2, PIK3C3, VPS41, MON2, RANBP10, POLR3A, STAM2,
ARRDC3-AS1, H3C1, NUCB1, PPFIA3, Z98884.1, HIGD2A, PPP1R10, COMMD3-BMI1, CP, GIN1, TMEM60, ENSG00000267022, WDR46, ENSG00000249650, ENSG00000233396, LHFPL5, HAVCR2, USP43, METTL21A, TRMT61A, MAP1LC3B, EXOC2, SLC25A24, MT-TL1, DHX9,
FTH1, PARD6B, MTF2, MGAT2, COX7B, SNRPA1, RUBCN, FAM76B, TMX3, TPM3, SHKBP1, SF3A2, EOLA1-DT, STK24, STAM, CSTF3, ZNF56P, ENSG00000254635, INIP, FBXW7, MT-RNR1, GTF2A1, TOGARAM1, ABCD1, AC016738.1,
AC004895.1, ANKS1A, ERV3-1, PXT1, USP20, CRYBG2, PLEKHJ1, GRIK1-AS3, SHLD1, ENSG00000242073, AL020997.2, COX16, SETD1A, SDAD1, GEN1, SCARNA2, TTC23L, NLRP6, RPL23AP7, DR1, ARRDC1, CMTR2, TMSB4XP4, IP6K2, MYC,
LSM1, PRDM2, EXT1, COA6, ZNF143-AS1, NELFE, MYBL1, PRR14, EEF1A1P23, ZCRB1, STRAP, SNX14, DRC4, ITK, PRSS16, ZFP64, SEC23B, GNA12, IRF1, UBL5, AC093249.2, BANF1, MRPL3, RN7SKP114, SCRT1,
MPC2, DHFR2, ZNF12, TMEM41B, SPAG6, EMG1-1, SACK1A, ZNF225-AS1, NUBP2, ENSG00000224418, YARS1, CTBP1, LINC00467, DIP2C, ENSG00000130703, FADD, GRAMD1A, NUDT8, LMBRD1, BLZF1, ENSG00000261761, AC100830.2, PANK4, AGTPBP1, HAGHL,
SNORD43, ULK3, LOC101926907, ENSG00000187172, MINDY2, MINPP1, ARF4, FRA10AC1, AL592431.2, RUSF1-DT, PLOD1, POLR2K, RABGGTA, SMIM15, RARS1, B4GAT1, COMMD2, ACTR6, OXSM, RABL2B, HDGF, MEF2C-AS1, BET1L, CD37, PARS2,
FLYWCH1, METTL25, GNB1-DT, NUP133, CLBA1, ARFGAP1, SMC1A, SRGAP3, BRWD1, ARFRP1, EIF6, SLC7A6OS, SYMPK, ANKRD44, TCTA, RNU6-1227P, ENSG00000182621, PSMD6, LINC00652, AC010997.5, DLGAP1-AS6, GLRX5, AFG2B, TMEM115, CORO1A,
MARS2, ENSG00000170919, RFX3, TIMM29, MTMR12, PMPCA, SLC38A1, MAPK13, STUB1-DT, NSD1, CEP95, CCZ1P1, CWF19L2, TXNDC11, ANKHD1, RPL34-DT, TMEM179B, GFPT1, ZNF276, DNMT1, SINHCAF, AHI1, ATXN2-AS, ZNF790-AS1, SMC6,
ANKRD17, SON, ENSG00000149557, LSR, LINC00540, ANKRD11, UBE2F, LOC124900275, POM121C, EIF3G, DCTD, GSK3A, VIRMA-DT, LRRC46, RNVU1-21, PRMT1, GFUS, RAD51AP2, PTER, CDC42SE1, UTP25, ST6GALNAC1, C22orf23, THAP1, SLCO4A1,
USP9X, AC034102.3, ZNF81, RPL23P8, MIOS, CFAP53, RN7SKP192, ENSG00000255104, TMEM53, ENSG00000256950, ADPRS, TXNL4B, STAM-DT, RMC1, MRPS21, TIMM22, LOC124903031, CCDC137P1, RAB40C, AMD1, MEIS2, EYA3, ENSG00000260170, ARF1, CHMP1A,
ADAMTSL5, MDN1, AP3D1, ZNF232, STON2, HLCS, POLDIP2, MIF4GD, ENSG00000243300, PALS1, POLR1C, MPDU1, UPF2, STAU1, SGK1, BLOC1S6, ZNF23, NOXA1, OSBPL5, CFAP251, KCNB1, MTCH2, MTG1, ZNRF2, MEA1,
LZTFL1, CNTN2, RPIA, MYO1C, TMEM11-DT, ZNF341-AS1, DESI1, RPS17, SERPINH1, RPS19BP1, KPNB1, MPP1, ENSG00000231471, LGALS1, ENSG00000224358, ANTXR2, ARPC2, AC026471.1, COPE, TTC9C, NKAPP1, FO704657.1, DPH7, RAD1, MCRIP2,
FMR1-AS1, URI1, C2orf42, CRIPT, TMA7, SYN1, EIF1AD, KICS2, C1orf159, SPTLC1, OTUD7A, PCBP1, CIC, PTP4A3, RBM12B-DT, TLN2, CABP1-DT, NOAZFP, FAM13A, AAR2, ENSG00000283201, AC135782.3, CFAP57, MAP3K13, PHKG2,
CNOT1, ZNF394, DHX8, CLCN6, PRRC2A, IQGAP1, TBC1D25, ENSG00000283635, CFLAR, MPDU1-AS1, UBA52, APAF1, MIR4482, TANK, INO80C, PSTK, ENSG00000229944, ZNF286A, TRMT10A, SSU72-AS1, TSSK3, CHMP1B, JOSD2, DCDC1, ZNF791,
ENSG00000231468, MKKS, SZRD1, PTPRN, C1orf74, AC074050.2, RAD52, KAT7, PPP1R11, YBEY, LENG1, OSTM1, CRTC2, ZNF281, VTRNA1-3, SAR1B, ZNF529-AS1, LDHA, LINC02453, TATDN1, SHPK, ZNF225, RIMOC1, BBIP1, MAN2A2,
DDX11, RTTN, ZNF776, FKBP1A, DMTF1, CDK11A, MYCL, GAK, SERPINI1, CSNK1D, EGFLAM, HARS1, TWF1, LINC03100, DFFA, MRPS10, UCHL5, WDR11, ZNF473, SLC37A3, WASHC2C, ENSG00000263307, UBE2Q2P1, RPAP1, KMT5B,
ZNF175, ENSG00000259943, AXIN1, UQCC4, SPATA6, NKIRAS1, RRP8, OVCA2, AC114271.1, SGO2, PPP1R37, LRRC47, ENSG00000283245, MARS1, SLC35E1, VPS4B, DDOST, SLC25A26, FBXO15, COMMD10, CDK11B, RB1CC1, NIP7, ITGB1, FLT3LG,
INTS15, ASB16-AS1, PRKCB, SNHG19, EPB41, GOLT1B, SPAST, MEGF8, GLUD1, NRG2, ANKS3, RNF168, WDR48, CSTPP1, WDR24, AADAT, LINC01775, DCAF15, ENSG00000259130, RNA5SP60, ETFBKMT, RRS1, CHKB, ARID1B, RPS14,
CDC26, LTAP1, PAXBP1-AS1, PEX7, TINF2, LOC122526780, PALB2, MYO5B, RPL21, ZNF833P, EXD3, ODF2, SOX12, AAGAB, CEBPZ, PIH1D1, PPM1G, ENSG00000223899, ENSG00000279663, PSMB1, MUC12-AS1, KAZALD1, AP3M2, FAM120B, CCDC88A,
TRMT44, HSPBAP1, NFX1, AIG1, NUP155, C11orf65, DDA1, SEPTIN7-DT, HOXC9, RER1, RNVU1-15, RRAGC-DT, ZRANB2-DT, SIRT2, OGFOD2, TEX22, CNDP2, JMJD6, AMZ2, MIR4276, WDR44, PEX6, ENSG00000258674, TLCD3B, ENSG00000260233,
BCCIP, C22orf46P, ENSG00000283189, MAIP1, FOSL1, ATP6V0A2, GLI4, MIR3913-1, SMARCD2, RALY, METTL5, ITPRIP, RAE1, NSMCE1-DT, VCF1, SNRNP200, ENSG00000273734, SDHAF3, MAGEC1, ZYX, REDIC1, MON1B, ZNF512, COG4, ENSG00000268790,
LLPH-DT, TIMM23, FBXW8, COQ10B, LINC00680, SHOC2, AL109945.1, ENSG00000282836, ENSG00000259687, LOC107984643, KANTR, TMEM147-AS1, TSC22D1, RNF126, ELAC1, AP005137.2, SKIL, IKZF4, AC120024.1, EOLA2, SNHG11, SPATA41, AP1S2, CAPN10, SNX1,
PLEKHF2, RRAS, FANCG, ENSG00000279963, SYNGAP1, ZDHHC7, AC100778.3, TLE3, WDR70, MFSD1, RNF139-DT, RALB, AL392086.1, BIRC6, ZNF335, ZNF230, EMC3, PRORP, CTSC, AC025048.1, VPS33B-DT, ENSG00000247199, MYG1, SMIM20, LYRM1,
GAS5, FRS2, ILF3-DT, FAM187A, PARP11, PRELID1, HYCC2, TMEM216, ELP6, RFC2, WDR90, MRPS33, RSPH1-DT, PRRC2C, POLG, PPP2R3C, TCEANC, FLJ33534, AL645608.1, SETD6, CENPA, RNASEH2A, CYP4V2, HRH1, XRCC4,
CHPF, PDRG1, MYL6B, WDR83OS, ENSG00000215878, SF3A3, AC022364.1, PIGU, CASC11, UBE2O, CGGBP1, ZSCAN31, SLC39A7, RPL23AP79, IDH3G, ZFTRAF1, RBL1, CENPT, LOC124902629, DENND6B, DDX41, MGME1, BX284668.6, POLR3H, PRIM2,
CENPL, STOML1, ENSG00000224988, STAMBP, TMEM14B, TRPC4AP, ENSG00000213355, LINC02175, GOLM2, SEC22B, SREK1, C12orf60, DRG2, UBAP2, MRPS12, ENSG00000280233, DPM1, HEBP2, ZBTB46, USB1, SLC33A2, PIGO, PRH1-PRR4, ANKRD17-DT, AGBL5,
ENSG00000235944, ZNF75A, TRIP13, FAM32A, PYCR2, USP39, GET4, TTC39A, LINC03023, AC021242.3, CHRNB1, WDR5B-DT, BOD1, COG1, PNPLA4, SNX4, ENSG00000224614, TYW2, SLC35F5, DCUN1D5, METTL14-DT, TMEM208, RAET1K, ZCWPW2, ZNF692-DT,
NDUFAF8, SELENOK, NME2, PSME4, PABPC1, RUSF1, DCAF7, ENSG00000280671, OS9, HPCAL1, PSMF1, RABL2A, ENSG00000254708, OTUD7B, CANX, RGS5, GLRX3, UTP11, RNA5SP18, SNW1, SMG8, RNVU1-19, CEP135, EGR1, SUPT16H,
SLC9A6, ENSG00000254732, ENSG00000176933, NMRK1, TJP3, BCL7B, ENSG00000279579, DPAGT1, STX16, YBX1, BTBD19, LOC100996437, DIAPH1, HIPK1-AS1, ADA, TAF13, CSNK2A1, TBC1D12, ZNF239, WASHC2A, ABCD4, B4GALT2, EIF2B4, AC017083.1, ENSG00000272086,
EARS2, WDR45B, NCAPH2, FBXO31, SLC35C1, DCAF13, SUPT4H1, ZNF528, CALM3, ENSG00000279901, COX10, CCDC57, ENSG00000271380, TIGD7, HNRNPA3, KCTD2, NIT1, ENSG00000256966, KIFC3, MLLT6, SLC14A1, SERPINB1, PDCD11, ZNF514, RBIS,
ENSG00000228293, MOB3C, NF2, ZNF721, ENSG00000280186, RAPGEF6, AP5Z1, ENSG00000271784, ARAP1, SPHK2, LINC02733, TMEM116, LINC00667, SETDB1, PSMC5, RFESD, MASTL, TMEM167A, SLC30A7, MBD3L1, HERC1, EIF3A, CDC42, AAAS, MIR132,
SFT2D1, RPS5, ENSG00000181135, SHC1, AC097532.2, SART1, CFAP68, MYBBP1A, C9orf40, LIMA1, HPS1, ZNF45, ZSWIM9, THAP11, LRRC8A, ENSG00000254275, SEMA4B, FDXACB1, GNG4, NEAT1, NSUN2, TMEM198B, WDR55, TULP2, RNU5A-1,
DDX39B, ENSG00000256417, CHD8, ENSG00000259899, FMO4, TSNAXIP1, SPRR2C, BLOC1S1, POU2F3, RPL13, POGLUT2, DNLZ, MYO19, GNB1, PPP6C, DCP1A, GNL3L, DDX39B-AS1, SNUPN, SENP5, XPO6, FBXW2, RXRA, ENSG00000270604, ZSWIM4,
UTP15, EDEM2, CHMP4B, FPGT-TNNI3K, RANBP9, ENSG00000261071, YIPF2, SCO1, TRA2B, MZT1, BMS1, KIZ, ZDHHC12, GATM, VPS37B, PIGL, HARBI1, PPP1R12C, ZNF717, ZNF407-AS1, MAP1B, RRP15, ARMC5, MTR, MAP1S,
FN3K, AL356488.2, SRSF5, MIEN1, PGS1, OPLAH, ITPA, SPCS3, PTPN12, AFG1L, ZNF778-DT, ZDHHC4, TAF3, SPIN4, TRAIP, PPP6R1, CARS2, ZNF7, LOC105379109, RABGEF1, UMAD1, HSPB6, FERRY3, TMEM175, LXN,
ENSG00000272524, ENSG00000267360, ZNF226, ENSG00000266904, ENSG00000256591, MIR762HG, EIF2B2, MRE11, PRP4K, CCNP, MNT, ZNF236, TM9SF2, CHD7, CHCHD2P1, SNX30-DT, L3HYPDH, AL022313.2, ZNF805, AC008734.2, WDR38, ABCB10, IMPACT, MTFR1L, LINC00339,
FAM114A2, ZC2HC1C, OGFOD1, TMEM9B, RAD9A, SSR4, DNAJC1, ATF6-DT, FBXO25, MFSD2B, USP24, FARSA, ENSG00000270775, POGK, ZNF107, PEX10, PFN1, ENTR1, PHKB, LOC124902453, RNA5SP146, EEF2K, TPTE2-AS1, BCDIN3D, ENSG00000267280,
ENSG00000004866, TAF1, RBSN, USP4, MRPL10, CTBP1-DT, ZPR1, FAM149B1, ENSG00000258376, STAP2, PHRF1, TUT1, WDR4, ZNF787, GMNN, INTS12, MAGEB16, TTI2, ZNF436, FIBP, ERBB2, ZNF507, ZNF575, N4BP1, TSACC,
SMARCAD1, VIRMA, ENSG00000227492, FAM3A, ENSG00000261471, TNRC6C, TADA3, RAD51-AS1, DAXX, MXD1, SDHC, SUMO1, PHF23, ENSG00000228265, SCLT1, VPS52, NUDT1, WDR83, ENSG00000279212, MRPS34, LYRM2, FDX2, PSMC2, PPM1E, LTBP3,
RPP14, GYPE, ENSG00000198948, MT-ND6, EFEMP2, CCNL2, MRPL54, KRT80, UBE2M, SRF, CCDC107, ITGA7, SLC25A19, ENSG00000233797, RSAD2, BLOC1S4, LCP1, DDIT3, NELFB, BRCA2, MATR3, STARD10, SLC24A1, FBXL6, Y_RNA,
NGRN, CYBC1, BORCS5, LIN54, NOL7, IL5, GXYLT1, SMARCAD1-DT, SFT2D3, ZMPSTE24, NSMCE1, ADSS2, PLPP6, ENSG00000255507, LRP3, EIF4A1, ROMO1, MT-TA, CCDC61, IFT74, BCLAF1, LINC03009, VRK3, TMEM106C, KDM2A,
NDFIP2, PPAN-P2RY11, ATP5PD, HSPD1, FAM110A, ENSG00000238221, ITPRID2, TMEM94, RNF185, ENSG00000234678, SYNCRIP, CBX8, EXOC7, KCNK1, ENSG00000268858, ZNF687, RAB11A, TSG101, PGGT1B, ATP6V0D1-DT, SACK1H, BABAM2, ENSG00000274760, H4C8, ATG5,
SEMA3B, CAGE1, ENSG00000269533, PTPA, WBP11, CREB3, STEEP1, MIR7-3, ABT1, GPATCH11, PARG, RNU6ATAC, PUM3, ZSCAN32, ZNF84-DT, RABL6, GLA, CHML, SEC14L1, CARS1, ACO2, EDRF1, AC005523.1, USP32, RNPS1,
PREPL, STEAP1, ZBTB26, NUDCD3, RBM19, ZNF317, SMARCC2, SCAF8, USE1, PFDN2, CIAPIN1, CPT2, C9orf43, MIR4999, MIR3124, PRR11, ENSG00000283352, PDCD6, ZNF511-PRAP1, CDC123, STMP1, TRMU, NOC3L, ENSG00000273129, PDLIM1,
HIF1AN, MOSMO, MORN1, ENSG00000261886, ENSG00000203321, GPN3, RAP2C, SNX5, KIF14, RNF13, ATG9A, DYNLL1, MICOS10, UBE4A, TPRKB, SPSB3, ELAVL1, ZNF510, ENSG00000267140, ENSG00000252211, POLR2M, CATSPERD, EPC1-AS1, ENSG00000180385, ZNF561,
TAB3, MST1L, ZSCAN25, TOMM22, CPSF3, OPN3, CHCHD2, NAA35, ARL16, ZNF594-DT, KDM7A-DT, RBM6, SLC35A4, CHTF8, PPP1R35, BRF2, TMEM232, GMPR2, PSMD7, AC125494.1, RB1-DT, TNKS2-DT, SNORD54, ENSG00000279407, MIR1302-3,
IL1R1, FLAD1, ZNF235, TTC14-DT, BCDIN3D-AS1, NFXL1, S100PBP, RRP9, PPM1A, TMBIM6, AL138831.2, RNU2-2, SMIM10, SCAF1, AL691482.3, LNP1, ENSG00000181222, XRCC6, AC093503.1, H2AC12, AC022509.4, ENSG00000264920, MTF1, GNL1, ENSG00000272146,
FZD1, LOC101927896, ZNF622, FAM21EP, ENSG00000275674, ZNF230-DT, ENSG00000282870, PRDM15, RMND1, PPME1, NECAP2, SLC25A5-AS1, GATAD1, GAPDH, DDIAS, PPP3R1, FEM1A, HNRNPD, MZF1, CDCA3, SPACA5, N4BP3, ENSG00000255968, TRAPPC9, CHCT1,
PARD6G-AS1, TFB1M, VCPKMT, SRRM2, BIN3, RPA2, BMAL1, UBE2F-SCLY, MMP25, ABRAXAS2, YIF1B, VEZF1, ENSG00000272172, TMEM161B, ADIPOR2, SLK, TMEM181, ATP6V1E2, LOH12CR2, PSMG3-AS1, CHKB-DT, COXFA4, ROR2, CWC25, FBXO9,
RPL31, UQCC5, MT-TF, ENSG00000279446, EPB41L4B, RNASEH1, LINC02093, MTHFS, RRP12, KIFC2, SGO1, OTUD5, NICN1, A1BG, ENSG00000229862, INTS4, INSIG2, C12orf57, HSPB1, ENSG00000255517, EMG1, SGPL1, GYPB, SNHG20, TAF1A,
STAT5B, ZNF266, SLC75A1, PAQR4, NARS1, C3orf38, SLC4A7, ACYP2, AC114956.3, SCAMP5, ENSG00000268750, EHD1, CCDC78, AP1B1, BMPR1B, PSMD8, RANGRF, ENSG00000267986, MPND, FASTKD5, NKAP, ZBTB14, ARRDC1-AS1, ORC4, EDC4,
ENSG00000254762, AC020978.4, RBM34, ATP6V0D1, S100A10, CTTN, FAM168B, NEMP1, CRTC3-AS1, SAXO1, FOXN2, RBM8A, PGAP4, TEX14, NPEPPSP1, ARHGDIA, ZFPL1, YJU2, PSMC4, TSC2, CHP1, ATG3, TMEM147, FHL3, BUB3,
LIG1, MED30, RHOBTB3, IDH3B, PAAF1, MRPL44, NAA60, PCCA, ENSG00000255568, C5orf22, CFAP61, SLC12A8, HECTD1, DDX56, DYRK1A, CTNS, ERVK3-1, GOLGA1, NUDT21, ENSG00000200084, ZNF233, LOC100419928, DNAJA3, TNIK, LINC00853,
ZBTB5, ZNF585A, C6, RAP2A, DEMA1, CIP2A, YJU2B, AL353708.3, SNORA16A, ENSG00000259164, OGG1, SF3B5, TVP23B, CSKMT, TFPT, TRAPPC1, LOC124903670, ENSG00000259784, SMPD3, TPMT, MMACHC, DFFB, UGGT2, SMIM14, TLN1,
EIF4E2, SEC11A, SAT1, ZKSCAN4, TOMM40, CCDC146, EIF2AK3-DT, DNAJC17, MAPKAPK3, LINC01287, JMJD8, CDH23, JMJD4, BCL2L13, LOC124902280, ENSG00000267416, COIL, NOP10, NUDT22, PPP4C, NOP56, PI16, TAF9, PSENEN, ENSG00000249572,
AKT1S1, NUCB2, CBLL1, PIGT, NDUFAF4, COX5B, COA6-AS1, DNHD1, RHOT2, C1QBP, TFE3, FA2H, SAMM50, RNF25, EFCAB10, MCL1, TRUB2, SNX12, NAT9, EHD2, ZZZ3, ENSG00000269388, RRAGC, ENSG00000235214, ENSG00000267858,
CPEB2-DT, ZNHIT2, SNU13, VPS13B, C19orf53, LINC02281, TMED10, ZNF599, EOLA2-DT, ENSG00000267144, PRMT3, SCAMP2, TGDS, FBXL16, TRIP11, ZNF221, SFXN1, ENSG00000248884, SH3GL1, SNHG12, PSCA, UBR1, ZNF229, ENSG00000282024, MIR3928,
AP001269.4, DNAI7, RPL32, GPALPP1, RMRP, ATXN7L3, ERMARD, SMURF1, TMEM134, ZFP91, ENSG00000225510, SLC25A38, LINC01572, MTMR10, SZT2, COG7, ENSG00000212978, FBXL12, ENSG00000226853, DNAH7, ATP6V1E1, CRADD, PDSS1, ZNF670, TSGA10,
TRIM4, LSM10, WDR73, TRNAU1AP, MTTP, EAF1, SPTY2D1, POM121, ASTE1, SACK1G, GADD45G, ZNF420, ATP6AP2, NIFK, MED29, ENSG00000271680, SBNO2, DPP9, TTC41P, EIF5A2, TTC14, CALR3, ENSG00000263809
